GO term: primary dendrite
Species: Homo sapiens
Database: Gene Ontology annotations
Description: A dendrite emerging from the cell body (the soma) of a neuron.
Identifier: GO:0150001
Parent terms: is a dendrite
Aspect: cellular component
Evidence codes: ISS sequence or structural similarity

Genes annotated directly (2):
- MAP1A (microtubule associated protein 1A): located in, ISS (part of cerebellar neuron; existence overlaps neuron development)
- MAP2 (microtubule associated protein 2): located in, ISS (part of Purkinje cell; part of cerebellum)
